Gene list: erythrocyte differentiation
Species: Danio rerio
Database: FishEnrichr library Phenotype GeneRIF Predicted zscore
Set type: genes predicted for the term from their co-expression with genes already linked to it

Genes (85):
- amh (anti-Mullerian hormone)
- apln (apelin)
- aqp1a.1 (aquaporin 1 (Colton blood group) a, tandem duplicate 1)
- barx1 (BARX homeobox 1)
- casp8 (caspase 8, apoptosis-related cysteine peptidase)
- cd164 (CD164 molecule, sialomucin)
- cdx1b (caudal type homeobox 1 b)
- cnn2 (calponin 2)
- crb3a (crumbs cell polarity complex component 3a)
- csf3a (colony stimulating factor 3 (granulocyte) a)
- csrnp1a (cysteine and serine rich nuclear protein 1a)
- cyp17a1 (cytochrome P450 family 17 subfamily A member 1)
- cyp26c1 (cytochrome P450 family 26 subfamily C member 1)
- dlx1a (distal-less homeobox 1a)
- dlx2a (distal-less homeobox 2a)
- dysf (dysferlin, limb girdle muscular dystrophy 2B (autosomal recessive))
- e2f7 (E2F transcription factor 7)
- ednraa (endothelin receptor type Aa)
- egfl7 (EGF like domain multiple 7)
- etsrp (ETS1-related protein)
- ext2 (exostosin glycosyltransferase 2)
- fam53b (family with sequence similarity 53 member B)
- fbxo5 (F-box protein 5)
- flt4 (fms related receptor tyrosine kinase 4)
- foxc1b (forkhead box C1b)
- gata1a (GATA binding protein 1a)
- gfi1b (growth factor independent 1B transcriptional repressor)
- ghrb (growth hormone receptor b)
- gna12a (G protein subunit alpha 12a)
- gna13a (G protein subunit alpha 13a)
- gnrh2 (gonadotropin releasing hormone 2)
- grem2b (gremlin 2, DAN family BMP antagonist b)
- hapln1a (hyaluronan and proteoglycan link protein 1a)
- havcr1 (hepatitis A virus cellular receptor 1)
- hes1 (hes family bHLH transcription factor 1)
- hey1 (hes related family bHLH transcription factor with YRPW motif 1)
- hspa12b (heat shock protein family A (Hsp70) member 12B)
- il4 (interleukin 4)
- itga2b (integrin subunit alpha 2b)
- jak2a (Janus kinase 2a)
- jdp2b (Jun dimerization protein 2b)
- kdm2aa (lysine demethylase 2A a)
- klf2a (KLF transcription factor 2a)
- lepa (leptin a)
- lmo2 (LIM domain only 2 (rhombotin-like 1))
- lpar1 (lysophosphatidic acid receptor 1)
- lpp (LIM domain containing preferred translocation partner in lipoma)
- lrp5 (low density lipoprotein receptor-related protein 5)
- lyve1b (lymphatic vessel endothelial hyaluronic receptor 1b)
- lzts2a (leucine zipper, putative tumor suppressor 2a)
- mafba (MAF bZIP transcription factor Ba)
- marchf8 (membrane-associated ring finger (C3HC4) 8)
- med12 (mediator complex subunit 12)
- mef2aa (myocyte enhancer factor 2aa)
- mespaa (mesoderm posterior aa)
- mfng (MFNG O-fucosylpeptide 3-beta-N-acetylglucosaminyltransferase)
- msna (moesin a)
- mtmr8 (myotubularin related protein 8)
- musk (muscle, skeletal, receptor tyrosine kinase)
- myh11a (myosin, heavy chain 11a, smooth muscle)
- myod1 (myogenic differentiation 1)
- nkx2-5 (NK2 homeobox 5)
- nr2f1b (nuclear receptor subfamily 2, group F, member 1b)
- nrarpa (NOTCH regulated ankyrin repeat protein a)
- opa1 (OPA1 mitochondrial dynamin like GTPase)
- ostn (osteocrin)
- rap1b (RAP1B, member of RAS oncogene family)
- sdc4 (syndecan 4)
- six1b (SIX homeobox 1b)
- slc7a7 (solute carrier family 7 member 7)
- smad7 (SMAD family member 7)
- snx5 (sorting nexin 5)
- spns2 (SPNS lysolipid transporter 2, sphingosine-1-phosphate)
- spry4 (sprouty homolog 4 (Drosophila))
- srgap2 (SLIT-ROBO Rho GTPase activating protein 2)
- stab2 (stabilin 2)
- tal1 (T-cell acute lymphocytic leukemia 1)
- tert (telomerase reverse transcriptase)
- timp2a (TIMP metallopeptidase inhibitor 2a)
- tmem88a (transmembrane protein 88 a)
- tspan36 (tetraspanin 36)
- usb1 (U6 snRNA biogenesis 1)
- vegfc (vascular endothelial growth factor c)
- zeb2a (zinc finger E-box binding homeobox 2a)
- zfpm1 (zinc finger protein, FOG family member 1)
